Organism: Homo sapiens
Source: Enrichr library Rummagene signatures
Set type: gene sets mined from supplementary tables of open-access papers
Resource: https://rummagene.com/

Labelled up (199):
IGLL5, CLEC10A, FCMR, SIT1, LGALS2, TNFRSF17, TXK, ADAMDEC1, SP140L, AQP7B, CXCR6, THEMIS, TIMD4, LAX1, FCRL3, LY9, TMEM156, CIBAR2, CD27, PI16, MS4A1, MAL, SAA2, CXCL9, LTA,
SLAMF1, KCNA3, IDO1, UBASH3A, CNR2, ZNF831, IFNG, CXCR3, SH2D1A, SIRPB1, TENT5C, TRAT1, FCRLA, FCRL1, MIXL1, CD96, CFP, CD22, P2RX5, PRKCB, KLRB1, JSRP1, KLRK1, CD8B, CD38,
JCHAIN, GCSAM, CD3D, TNFRSF13B, NLRC3, CIDEA, TBX21, CXCL13, RIPOR2, SCML4, GPR18, FCRL5, IKZF3, PYHIN1, TSPAN32, TIFAB, SLC19A3, CCR6, TF, CD8B2, VEGFD, TCL1A, PTGDS, PLIN4, NCR3,
MAP4K1, GPR171, HSH2D, PLIN1, UBD, XCR1, STAT4, EOMES, GIMAP1, CPNE5, LEP, KLRC4-KLRK1, ADH1B, CD79A, SP140, FCER2, ADIPOQ, DNASE1L3, KLRC1, AQP7, PDCD1, NKG7, CA4, SLAMF7, NCR1,
CD300LG, GZMM, CCL19, TESPA1, CCR2, RERGL, CCL21, ZBP1, CTLA4, PATL2, CD19, GPR55, AMPD1, XCL2, SHISAL2A, ADH1A, SCARA5, BTLA, MNDA, MEI1, KCNIP2, GFI1, CR2, TIGIT, FCRL2,
CIDEC, PIM2, GZMB, CD247, NIBAN3, ICOS, TRARG1, CD8A, SIRPG, AQP7P3, RBP4, CD5, SAA1, FABP4, GPD1, BLK, CCR7, ZBTB32, ADH1C, PPP1R16B, TLR9, C7, GTSF1, IGLL1, IRF4,
TBC1D10C, TMEM132C, MZB1, LTB, TNFRSF13C, ITK, PAX5, PLA2G2D, CD3E, DERL3, CD79B, PNOC, SAMD3, SELP, CLEC4C, SLAMF6, SELL, CD3G, XCL1, VPREB3, TREML2, KIF19, CD2, P2RX1, GP1BA,
PTPRCAP, TSHR, GZMA, ZAP70, CHRDL1, SPIB, ACOXL, NUGGC, GZMH, PLAC8, CARMIL2, GPR174, KLRC4, KCNN3, ALDH1L1, P2RY10, BANK1, STAP1, GZMK, GPR15, POU2AF1, CD40LG, S1PR4, ADGRG5

Set: PMC8933558-41598 2022 8210 MOESM3 ESM.xlsx-S2 - DGE list-Supplementary Table S2 List Of Up- And Downregulated Genes
Study: PMC8933558
